# WRAP73

Organism: Homo sapiens
Source: miEAA, NPInter precursor

microRNAs (4):
hsa-mir-194-2 hsa-mir-98 hsa-mir-320a hsa-mir-196a-2
